ZNF585B (zinc finger protein 585B)
Homo sapiens, ChEA3 tissue library, muscle

Content: genes co-expressed with the factor in samples of this tissue

Co-expressed genes (300):
ZNF37A, SFT2D2, ZNF37BP, CCDC144A, RP11-749H20.3, CLN5, EFCAB6, CFAP69, TCAF2, THUMPD1, ZNF347, FAM120C, INTU, PGBD2, SRD5A1, TBC1D32, ZDHHC15, EFHC1, RPAP2, SLFN12L, FCRL5, ZSCAN30, CCDC122, PDE6A, AP002962.1,
IQCF3, ZNF471, SPATA6L, CCDC169, ODF2L, TRAPPC3L, FRK, ZNF519, FAM241A, ZNF480, LCLAT1, ZNF493, NAALADL2, CCDC30, WDPCP, ALPK1, MTRFR, DDHD1, RP11-536C10.3, ATP9B, FBXO15, ANKRD36BP2, KMO, CYP2C9, ADH4,
NOPCHAP1, TEX9, ACSM2A, NXNL2, POU5F2, ZNF470, ZNF670-ZNF695, KLRD1, EPPIN, SULT1B1, ZNF562, ADGRF1, RP11-226E21.4, FSIP2, ZNF224, KYNU, ARHGAP15, FAM228B, AC073065.3, ASB3, DELEC1, KPNA5, ZNF780A, OPRM1, TPH2,
EYS, MIPOL1, ZC3H11D, ANXA13, TPK1, KCNV1, RP11-307A17.2, IGFL4, XRCC2, PCDHA4, ACSM2B, DNAH7, BLOC1S6, GALR1, AL023806.1, ASTN2, OR11A1, C2orf81, WHAMMP3, ZNF788P, SHC4, CYP46A1, HTN3, KIR3DX1, NPFFR1,
CCDC144BP, NME7, C4BPB, CCDC125, SHISA9, SULT1C5P, HTN1, TMEM212, RP5-1000K24.2, ORC4, C12orf76, CCDC148, ZKSCAN3, MAB21L3, OPHN1, C8orf34, CYB5R4, CPN2, ZNF225, PUS7L, HLA-DQA1, NIBAN3, GSTO2, ADAMTSL3, CTC-281F24.3,
IYD, KIF6, TBC1D8B, ADAM32, CDKL5, SLC27A5, UGT1A1, AC008072.1, SCD5, CRYBB2P1, HELB, PARP15, OLA1P3, FTO, TMEM45A, SERPINA10, LDHAL6CP, FAM135B, GLIPR1L2, EFCAB3, RP11-47I22.4, FAM221A, UTS2B, RP11-153M7.3, CEP43,
CTD-2311M21.2, WHAMMP2, POTEC, B4GALNT2, RP11-455G16.1, CHP2, RP11-241F15.3, PPIAL4G, CYSLTR1, REDIC1, ZNF506, TCTN1, ANKRD20A3P, ABCC13, CTD-2554C21.2, CFAP54, MORC4, CCDC171, HSD17B2, CA5B, RP11-44F14.1, KIAA1328, GCSAML, SPTLC3, ATXN3,
SPEF2, MGAT4C, POU2AF1, SUCLG2P4, ZNF426, LINC02898, NAPG, CIBAR2, RAD51D, ATP5MGL, GRAMD4P3, CLLU1, ITK, XKR4, RP11-407P18.1, GLB1L3, RP11-124L9.2, ZFP14, AP000705.8, SCN1A, PDE12, RGSL1, CYP3A5, GOLGA2P11, RP11-74M13.4,
AC008565.1, DCDC1, LECT2, HTRA4, C4orf36, ZNF717, CSMD3, APOL4, TMCO5A, KIAA2012, XAF1, STK33, PACRGL, ATP5F1AP10, FAM9B, LRRC57, INO80C, PATE4, TESPA1, ZNF26, GNRHR2, UNC80, TMC2, ERVW-1, SLC14A2,
SCML4, WTIP, PRDM5, FAM47E, XKR9, RP11-64D22.1, RP11-646I6.3, MMS22L, CYB5R5, NTRK3, RDH16, DNAH12, SZT2, RILPL2, ALG11, SLC9A4, DYNAP, CNGB3, ZNF773, NPAP1, NEGR1, KLF8, PLA2G4D, MCF2L2, FAM227A,
SLCO1A2, RP11-169L17.3, ZNF527, LRRK1, CD226, CHMP1B2P, RASEF, ACBD7, RP11-153I24.5, CA5A, HLA-V, ZNF793, HERC2P8, GOLGA2P5, SSTR2, NOX5, ZC3H12D, RP11-10O17.1, TOGARAM2, EFCAB12, SCART1, OR4A14P, HHLA1, AKR1B10P2, HERC2P5,
MTCO1P1, HLA-L, ATP10B, C1orf141, GSG1, MTO1, TMEM236, MGAT4D, AKR1B15, MOBP, SCIN, NWD1, B3GAT1, ACSBG1, SLC22A25, FOXL2NB, OR7D2, ANKRD20A8P, SPINK9, KCNJ15, GABRG1, RP11-574M7.1, IRAK1BP1, SEPTIN14, SLC6A20
